Gene set: XCT790
Species: Homo sapiens
Database: Harmonizome dataset DGIdb Drug Targets 2026
Link: https://dgidb.org/results?searchType=drug&searchTerms=XCT790
Set type: drug
Association: protein-drug associations by data aggregation and curation
Measurement: association by data aggregation

Genes (8):
ESRRA, PIN1, RGS4, KAT2A, CBX1, USP1, POLK, EHMT2
